Curated Gene Ontology annotations of one organism
Evidence codes: EXP inferred from experiment

endoplasmic reticulum membrane (cellular component, GO:0005789)
- PDEgamma (cGMP-specific 3',5'-cyclic phosphodiesterase gamma): located in, EXP PMID:25784701

Organism: Plasmodium yoelii
